Cyproheptadine H1-Antihistamine Action
Mus musculus, SMPDB, Enrichment Map gene sets

Identifier: SMP0059694
Note: members projected from human orthologs

Genes (8):
Nfkb1, Prkcb, Plcb1, Itpr1, Gnaq, Gnb1, Hrh1, Gng2
